interleukin-16 binding
Mus musculus, Gene Ontology annotations

Binding to interleukin-16.

Identifier: GO:0042011
Synonyms: IL-16 binding
Parent terms: is a cytokine binding
Aspect: molecular function
Evidence codes: IEA electronic annotation; ISO sequence orthology

Genes annotated directly (1):
- Cd4 (CD4 antigen): enables, IEA; ISO
